primary ciliary dyskinesia 12
Xenopus tropicalis, Alliance of Genome Resources disease annotations

A primary ciliary dyskinesia that is characterized by reduced exercise tolerance, chronic wet cough, recurrent respiratory infections, bronchiectasis, and nasal symptoms, and has material basis in homozygous mutation in the RSPH9 gene on chromosome 6p21.

Identifier: DOID:0110601
Synonyms: CILD12; primary ciliary dyskinesia 12, without situs inversus; RSPH9-RELATED DISORDER
Parent terms: is a primary ciliary dyskinesia
Evidence codes: IEA electronic annotation

Associated genes (1):
- rsph9 (radial spoke head 9 homolog): implicated via orthology, IEA based on RSPH9 (Hsa)
